Pathway: Homocystinuria-Megaloblastic Anemia Due to Defect in Cobalamin Metabolism, cblG Complementation Type
Species: Homo sapiens
Database: SMPDB, Enrichment Map gene sets
Identifier: SMP0000570

Genes (16):
MAT2B MSRB3 AMD1 SRM MSRB2 DNMT1 MTAP SHMT1 CBS MTHFR CTH CHDH MARS1 MAT2A BHMT IL4I1
